# positive regulation of protein localization to plasma membrane (GO:1903078)

Organism: Drosophila melanogaster
Source: FlyEnrichr library GO Biological Process GeneRIF Predicted zscore
Set type: genes predicted for the term from their co-expression with genes already linked to it

Genes (22):
- kuz (kuzbanian)
- N (Notch)
- CtBP (C-terminal Binding Protein)
- Rme-8 (Receptor mediated endocytosis 8)
- Tollo (tollo)
- Ino80 (INO80 complex subunit)
- SoYb (Sister of Yb)
- sl (small wing)
- Nipped-A (Nipped-A)
- PlexA (Plexin A)
- cher (cheerio)
- mbc (myoblast city)
- alpha-Cat (alpha Catenin)
- pzg (putzig)
- Myo31DF (Myosin 31DF)
- Pld (Phospholipase D)
- Magi (magi)
- klar (klarsicht)
- kug (kugelei)
- Tudor-SN (Tudor staphylococcal nuclease)
- dia (diaphanous)
- mys (myospheroid)
